Gene list: MP:0001194 dermatitis
Species: Mus musculus
Database: Enrichr library MGI Mammalian Phenotype 2017
Set type: genes associated with a phenotype

Genes (53):
Alox15, Rag1, Fasl, Zfp36, Dsg4, Scn9a, Pkp3, Top3b, Nfkbiz, Sh3bp2, Polb, Brca1, Ndfip1, Mefv, Tcrd, Kitl, Foxo3, Gsdma3, Sharpin, Irf2, Hic1, Slc30a4, Slc33a1, Eps15, Mta2,
Mme, Tinf2, Dsc1, Ackr2, Fads2, Foxp3, Cacna1c, Gpx8, Elovl3, Flg, Itgb3, Clpp, Relb, Trpv3, Plcg2, Diaph1, Nfkbia, Nlrp3, Itgb2, Trim21, Adam17, Blmh, Tmem79, Ctse, CTSV,
Ereg, Rel, Fto
